oxidative stress-induced premature senescence
Bos taurus, Gene Ontology annotations

A cellular senescence process associated with the dismantling of a cell as a response to oxidative stress, e.g. high levels of reactive oxygen species, such as superoxide anions, hydrogen peroxide, and hydroxyl radicals.

Identifier: GO:0090403
Parent terms: is a stress-induced premature senescence; part of cellular response to oxidative stress
Aspect: biological process
Evidence codes: IEA electronic annotation; ISS sequence or structural similarity

Genes annotated directly (2):
- PLA2R1 (phospholipase A2 receptor 1): involved in, ISS
- WNT16 (Wnt family member 16): involved in, IEA
